regulation of entry of bacterium into host cell
Macaca mulatta, Gene Ontology annotations

Any process that modulates the frequency, rate or extent of entry of bacterium into host cell.

Identifier: GO:2000535
Synonyms: regulation of bacterial entry into host cell; regulation of invasion of bacteria into host cell
Parent terms: is a modulation by symbiont of entry into host
Regulates: regulates entry of bacterium into host cell
Child terms with annotated genes: negative regulation of entry of bacterium into host cell (1)
Aspect: biological process
Evidence codes: IEA electronic annotation

Genes annotated directly: involved in, IEA (4):
CXCL8, EXOC2, EXOC7, FUCA2

Further genes annotated to more specific terms (1):
ITGAV
